Organism: Danio rerio
Source: Alliance of Genome Resources disease annotations
Evidence codes: IEA electronic annotation

Associated genes (5):
- fgfr2 (fibroblast growth factor receptor 2): implicated via orthology, IEA based on FGFR2 (Hsa)
- twist3 (twist3): implicated via orthology, IEA based on hlh-8 (Cel)
- twist2 (twist2): implicated via orthology, IEA based on hlh-8 (Cel)
- twist1a (twist family bHLH transcription factor 1a): implicated via orthology, IEA based on TWIST1 (Hsa), Twist1 (Mmu), hlh-8 (Cel)
- twist1b (twist family bHLH transcription factor 1b): implicated via orthology, IEA based on TWIST1 (Hsa), Twist1 (Mmu), hlh-8 (Cel)

Disease: Saethre-Chotzen syndrome
An acrocephalosyndactylia that has material basis in a genetic mutation in the TWIST1 gene which results in premature fusion located in skull.
Identifier: DOID:14768
Synonyms: acrocephalosyndactylies, type 3; acrocephalosyndactylies, type III; acrocephalosyndactyly III; acrocephalosyndactyly type III; ACS3; ACS III
Parent terms: is a autosomal dominant disease; is a acrocephalosyndactylia
